16498405-TableS5
Homo sapiens, Harmonizome dataset GeneSigDB Published Gene Signatures

Study: PMID:16498405
Link: http://genesigdb.org/genesigdb/signaturedetail.jsp?signatureId=16498405-TableS5
Set type: PubMedID
Association: gene-PubMedID associations by PubMedID of publication reporting gene signature
Measurement: association by data aggregation

Genes (130):
- ADAMTS4 (ADAM metallopeptidase with thrombospondin type 1 motif 4)
- ADAMTS5 (ADAM metallopeptidase with thrombospondin type 1 motif 5)
- ADCY1 (adenylate cyclase 1)
- ADGRF5 (adhesion G protein-coupled receptor F5)
- AK1 (adenylate kinase 1)
- ANGPTL2 (angiopoietin like 2)
- ARVCF (ARVCF delta catenin family member)
- ASF1A (anti-silencing function 1A histone chaperone)
- C1orf21 (chromosome 1 open reading frame 21)
- C1QTNF1 (C1q and TNF related 1)
- CD300LG (CD300 molecule like family member g)
- CDC14A (cell division cycle 14A)
- CDKN1C (cyclin dependent kinase inhibitor 1C)
- CEBPB (CCAAT enhancer binding protein beta)
- CITED2 (Cbp/p300 interacting transactivator with ED-rich tail 2)
- CLIC3 (CLIC family member 3)
- CLIC5 (CLIC family member 5)
- COPS7A (COP9 signalosome subunit 7A)
- CRB2 (crumbs cell polarity complex component 2)
- CX3CL1 (C-X3-C motif chemokine ligand 1)
- CYP4B1 (cytochrome P450 family 4 subfamily B member 1)
- DAAM2 (dishevelled associated activator of morphogenesis 2)
- DDN (dendrin)
- DKK2 (dickkopf Wnt signaling pathway inhibitor 2)
- EDNRB (endothelin receptor type B)
- EFNB1 (ephrin B1)
- EHD3 (EH domain containing 3)
- EIF3F (eukaryotic translation initiation factor 3 subunit F)
- EIF3M (eukaryotic translation initiation factor 3 subunit M)
- EMCN (endomucin)
- EMP2 (epithelial membrane protein 2)
- ERICH1 (glutamate rich 1)
- EVA1B (eva-1 homolog B)
- EXOC3L2 (exocyst complex component 3 like 2)
- F2R (coagulation factor II thrombin receptor)
- FABP4 (fatty acid binding protein 4)
- FAM167B (family with sequence similarity 167 member B)
- FHL2 (four and a half LIM domains 2)
- FOXC2 (forkhead box C2)
- GABRA4 (gamma-aminobutyric acid type A receptor subunit alpha4)
- GADD45A (growth arrest and DNA damage inducible alpha)
- GADD45G (growth arrest and DNA damage inducible gamma)
- GALNT10 (polypeptide N-acetylgalactosaminyltransferase 10)
- GIMAP4 (GTPase, IMAP family member 4)
- GJA5 (gap junction protein alpha 5)
- GLCCI1 (glucocorticoid induced 1)
- GPIHBP1 (glycosylphosphatidylinositol anchored high density lipoprotein binding protein 1)
- GPSM3 (G protein signaling modulator 3)
- HEXIM1 (HEXIM P-TEFb complex subunit 1)
- HLA-A (major histocompatibility complex, class I, A)
- HS3ST6 (heparan sulfate-glucosamine 3-sulfotransferase 6)
- HTRA1 (HtrA serine peptidase 1)
- IFI16 (interferon gamma inducible protein 16)
- IGFBP5 (insulin like growth factor binding protein 5)
- IRF1 (interferon regulatory factor 1)
- ITGA8 (integrin subunit alpha 8)
- ITGB5 (integrin subunit beta 5)
- JUNB (JunB proto-oncogene, AP-1 transcription factor subunit)
- LDB2 (LIM domain binding 2)
- LMCD1 (LIM and cysteine rich domains 1)
- LMO7 (LIM domain 7)
- LPL (lipoprotein lipase)
- LRRFIP1 (LRR binding FLII interacting protein 1)
- MAGI2 (membrane associated guanylate kinase, WW and PDZ domain containing 2)
- MAPT (microtubule associated protein tau)
- MED16 (mediator complex subunit 16)
- MEIS2 (Meis homeobox 2)
- MEOX1 (mesenchyme homeobox 1)
- MEST (mesoderm specific transcript)
- MMP23B (matrix metallopeptidase 23B)
- MRC1 (mannose receptor C-type 1)
- MTCL1 (microtubule crosslinking factor 1)
- MXRA8 (matrix remodeling associated 8)
- MYO10 (myosin X)
- MYO1D (myosin ID)
- NAB2 (NGFI-A binding protein 2)
- NAP1L1 (nucleosome assembly protein 1 like 1)
- NARS2 (asparaginyl-tRNA synthetase 2, mitochondrial)
- NPHS1 (NPHS1 adhesion molecule, nephrin)
- NPHS2 (NPHS2 stomatin family member, podocin)
- NPR3 (natriuretic peptide receptor 3)
- NRP1 (neuropilin 1)
- NUPR1 (nuclear protein 1, transcriptional regulator)
- OPTN (optineurin)
- PALLD (palladin, cytoskeletal associated protein)
- PALS1 (protein associated with LIN7 1, MAGUK p55 family member)
- PARD3B (par-3 family cell polarity regulator beta)
- PCDH17 (protocadherin 17)
- PCSK6 (proprotein convertase subtilisin/kexin type 6)
- PHKB (phosphorylase kinase regulatory subunit beta)
- PLAT (plasminogen activator, tissue type)
- PLEKHO1 (pleckstrin homology domain containing O1)
- PLPP1 (phospholipid phosphatase 1)
- PODXL (podocalyxin like)
- PPARD (peroxisome proliferator activated receptor delta)
- PTPRO (protein tyrosine phosphatase receptor type O)
- RAB3B (RAB3B, member RAS oncogene family)
- RALGPS1 (Ral GEF with PH domain and SH3 binding motif 1)
- RASL11A (RAS like family 11 member A)
- RHPN1 (rhophilin Rho GTPase binding protein 1)
- ROBO2 (roundabout guidance receptor 2)
- RTN4 (reticulon 4)
- SCHIP1 (schwannomin interacting protein 1)
- SCYL3 (SCY1 like pseudokinase 3)
- SEMA3G (semaphorin 3G)
- SEMA5A (semaphorin 5A)
- SERPINE2 (serpin family E member 2)
- SERPINI1 (serpin family I member 1)
- SERTAD1 (SERTA domain containing 1)
- SFRP2 (secreted frizzled related protein 2)
- SHISA3 (shisa family member 3)
- SIVA1 (SIVA1 apoptosis inducing factor)
- SMARCA2 (SWI/SNF related BAF chromatin remodeling complex subunit ATPase 2)
- SMCO3 (single-pass membrane protein with coiled-coil domains 3)
- SNCAIP (synuclein alpha interacting protein)
- SPARC (secreted protein acidic and cysteine rich)
- SRGAP1 (SLIT-ROBO Rho GTPase activating protein 1)
- SULT1D1P (sulfotransferase family 1D member 1, pseudogene)
- SYNPO (synaptopodin)
- TDRD5 (tudor domain containing 5)
- THSD7A (thrombospondin type 1 domain containing 7A)
- TIMP3 (TIMP metallopeptidase inhibitor 3)
- TM4SF1 (transmembrane 4 L six family member 1)
- TMEM150C (transmembrane protein 150C)
- TOP1MT (DNA topoisomerase I mitochondrial)
- TRIB2 (tribbles pseudokinase 2)
- UBC (ubiquitin C)
- USP40 (ubiquitin specific peptidase 40)
- WT1 (WT1 transcription factor)
- YPEL3 (yippee like 3)
